# guanidinoacetate methyltransferase deficiency

Organism: Homo sapiens
Source: GenCC gene-disease validity submissions

Genes (1):
- GAMT (guanidinoacetate N-methyltransferase): definitive (autosomal recessive, Ambry Genetics); definitive (autosomal recessive, ClinGen) PMID:8473283 PMID:8651275; strong (autosomal recessive, Labcorp Genetics (formerly Invitae)) PMID:15108290 PMID:16855203; supportive (autosomal recessive, Orphanet) PMID:20301745; 3 more

Identifier: MONDO:0012999
